microRNA set: TMEM141
Species: Homo sapiens
Database: miEAA, NPInter mature

microRNAs (5):
- hsa-miR-129-2-3p
- hsa-miR-129-5p
- hsa-miR-185-3p
- hsa-miR-4306
- hsa-miR-4644
